# super elongation complex

Organism: Rattus norvegicus
Source: Gene Ontology annotations
Aspect: cellular component
Evidence codes: IBA biological aspect of ancestor; IEA electronic annotation; ISO sequence orthology

A transcription elongation factor complex that increases the overall rate of RNA polymerase II transcription elongation by suppressing transient polymerase pausing. At minimum, the complex contains a transcription factor of the ELL family, an EAF protein, and an AFF family protein or distant relative and most likely also P-TEFb and AF9 or ENL. The complex is conserved from yeast to humans. In Schizosaccharomyces pombe it contains Ell1, Eaf1, and Ebp1, but it is absent from S. cerevisiae.

Genes annotated directly (3):
- Aff1 (ALF transcription elongation factor 1): part of, IBA; IEA; ISO
- Eaf2 (ELL associated factor 2): part of, IEA
- Eaf1 (ELL associated factor 1): part of, IEA

Identifier: GO:0032783
Parent terms: is a transcription elongation factor complex
